AC084809.2
Homo sapiens, miEAA, NPInter mature

microRNAs (13):
hsa-miR-381-3p, hsa-miR-130b-3p, hsa-miR-454-3p, hsa-miR-665, hsa-miR-3666, hsa-miR-152-3p, hsa-miR-130a-3p, hsa-miR-301a-3p, hsa-miR-4295, hsa-miR-365b-3p, hsa-miR-301b-3p, hsa-miR-365a-3p, hsa-miR-300
